Inh L1-6 Pvalb Col15A1 (Chandelier) (id:298)
Homo sapiens, Enrichr library HuBMAP ASCT plus B augmented w RNAseq Coexpression

Set type: marker genes of a cell type
Resource: https://hubmapconsortium.github.io/ccf-asct-reporter/

Genes (98):
ADAMTS9, ADCY6, ADGRF5, ANGPTL2, ANO1, ANTXR1, AQP1, ASPN, ASS1, BDKRB2, BGN, C1QTNF5, C1R, C1S, CCL21, CDH11, COL12A1, COL14A1, COL15A1, COL16A1, COL1A1, COL1A2, COL21A1, COL3A1, COL4A1,
COL4A2, COL5A1, COL5A2, CRYAB, CXCL12, DCN, DDR2, DPT, ECM2, EDNRA, EFEMP1, EGFR, ENPEP, FAM13C, FBLN1, FBN1, FHL5, FIBIN, FKBP9, FMOD, FNDC1, FRZB, FZD4, HSPB7, HSPB8,
IGFBP5, ISLR, KCNJ8, KIAA1217, LAMA2, LAMA4, LAMB1, LMCD1, LMOD1, LRIG3, LUM, MAGI1, MATN2, MFAP4, MGP, MXRA5, NFIB, NOTCH3, NPNT, NR2F2, PALLD, PARD3B, PARVA, PDGFRA, PDZRN3,
PLPP3, PLSCR4, POSTN, PPIC, PRRX1, PTPN21, RAMP2, RARRES2, RASL12, SH3D19, SLCO2A1, SMOC2, SOD3, SPARCL1, SULF1, SVEP1, SYNPO2, TBX2, TEAD1, TIMP3, TNS2, TSPAN12, YAP1
